Organism: Homo sapiens
Source: ChEA3 tissue library, muscle
Content: genes co-expressed with the factor in samples of this tissue

Co-expressed genes (300):
KIF15, ARHGAP11A, ZNF887P, NCAPG, LMNB1, CENPU, KIF20B, CCNE2, UHRF1, BUB1B, SGO2, ANLN, WDR76, NUF2, RACGAP1, ASPM, CIP2A, WDHD1, KIF11, CEP55, PBK, CLSPN, PLK4, KNL1, HMMR,
SKA3, SHCBP1, DLGAP5, TTK, KIF23, NDC80, EZH2, SMC2, CDCA2, CENPE, HASPIN, POLQ, KIF2C, CKAP2L, HJURP, ATAD2, HELLS, CIT, LMNB2, CDCA8, AC004381.6, MELK, DSN1, RRM1, KIF4A,
E2F1, RRM2, SPAG5, CCNA2, MCM10, PRC1, ZWINT, DEPDC1, NUSAP1, CENPH, TPX2, MCM2, PIMREG, KIFC1, BIRC5, DBF4, TCF19, KIF14, CENPA, TIMELESS, SPC24, ANP32E, KIF18A, MCM4, CENPF,
NCAPD2, MCM5, RAD51AP1, RP11-564D11.3, CDKN3, CENPK, TOP2A, ORC1, GINS2, SMC4, TRIP13, NCAPH, NEIL3, PSRC1, TMPO, FBXO5, MASTL, CDC45, GINS1, NCAPG2, CCNB1, MCM7, RAD51, MCM6, FANCG,
AC243687.1, FEN1, DNA2, RUMY2, RUMY3, APOBEC3B, NEMP1, AURKA, POLE2, CENPO, NSD2, ZWILCH, CDC6, MKI67, ECT2, CENPI, KIF20A, DNMT1, RP11-381E24.1, EME1, POC1A, DEPDC1B, RAD54L, UBR7, CDCA5,
CCNB2, BRIP1, RFWD3, CTD-2116N17.1, PSMC3IP, STIL, IQGAP3, DDX12P, DTL, CDK1, XRCC5, TK1, VRK1, KIF18B, CDC25C, DSCC1, SRSF1, SLBP, GINS4, ARL6IP1, CCDC15, SUPT16H, BUB1, ARL6IP6, USP1,
GAS2L3, BRCA1, SET, RUMY1, C21orf58, CDCA3, DHFR, INCENP, CHAF1A, FANCA, DNAJC9, RUMY4, MTFR2, PASK, ASF1B, DCK, CENPM, LIG1, KNTC1, FANCB, NCAPD3, ERCC6L, MSH2, CKAP2, TACC3,
TRAIP, NEK2, GGH, MXD3, RP11-424C20.2, CDC20, BLM, PRIM1, CENPW, CENPQ, FIGNL1, NPTX2, MCM3, TEDC2, CHEK1, RFC4, NASP, RAD18, MYBL1, DHX9, FANCI, RECQL4, TOPBP1, FOXM1, ESPL1,
GSR, TYMS, SKP2, MSH6, PCNA, NDC1, RAD54B, LRRC40, DCLRE1B, CDCA4, RNASEH2A, MAD2L1, KNSTRN, CCT8, BUB3, GTSE1, ZNF730, SAE1, CEP72, POLD1, RFC2, TICRR, PKMYT1, RFC3, ILF2,
CPNE7, STMN1, TRIM59, XRCC6, CDK2, SLF1, UBE2T, UBE2C, ARHGAP19, SRSF3, EXOSC9, SEPTIN14P12, CBFB, C18orf54, AURKB, CSE1L, LRR1, TROAP, CHTF18, KIF22, KPNB1, MIS18BP1, SKA2, PRR11, PARPBP,
TDP1, CCT6A, EXO1, MIS18A, HNRNPK, COL25A1, RP11-253M7.3, SAPCD2, PTTG1, TOE1, DEK, NUDT21, ATAD5, SACK1D, DDX39A, HMGB1, PAICS, E2F2, TCP1, CAPZA1, POLD3, CENPN, CDKN2C, RBBP8, CNTROB,
C9orf40, GMNN, SNRNP40, PPIA, NUP188, BRCA2, SGO1, HNRNPH1, CCNF, TUBA1B, POLA2, RAD21, CPSF3, SMC3, PLK1, MYBL2, HLTF, NONO, GART, YWHAQ, BORA, MCMBP, KATNBL1P3, SUSD5, ODF2

Transcription factor: ZNF367 (zinc finger protein 367)
